Disease: cortical dysplasia-focal epilepsy syndrome
Species: Mus musculus
Database: Rat Genome Database disease ontology annotations
Description: A brain disease that is characterized by cortical dysplasia, focal epilepsy, macrocephaly, and diminished deep-tendon reflexes that has material basis in autosomal recessive inheritance of homozygous or compound heterozygous mutation in the contactin associated protein like 2 (CNTNAP2) gene on chromosome 7q35-q36.
Identifier: DOID:0090130
Synonyms: CDFES; CDFE syndrome; PITT-HOPKINS-LIKE SYNDROME 1
Parent terms: is a autosomal recessive disease; is a Pitt-Hopkins syndrome
Evidence codes: IAGP association of genotype and phenotype; ISO sequence orthology

Genes annotated directly (1):
- Cntnap2 (contactin associated protein-like 2): IAGP from MouseDO; ISO from CTD; ISO from ClinVar PMID:16199547; 1 more | susceptibility, ISO from OMIM
